positive regulation of cellular senescence
Homo sapiens, Gene Ontology annotations

Any process that activates or increases the frequency, rate or extent of cellular senescence.

Identifier: GO:2000774
Parent terms: is a positive regulation of cellular process; is a regulation of cellular senescence
Regulates: positively regulates cellular senescence
Aspect: biological process
Evidence codes: IDA direct assay; IEA electronic annotation; IMP mutant phenotype; ISS sequence or structural similarity

Genes annotated directly (19):
- ABI3 (ABI family member 3): involved in, IMP (part of defense response to tumor cell) PMID:21223585
- ARG2 (arginase 2): involved in, IDA PMID:22928666
- B2M (beta-2-microglobulin): involved in, IDA (occurs in epithelial cell of lung; part of cellular response to nicotine) PMID:28213472
- CGAS (cyclic GMP-AMP synthase): involved in, ISS; IEA
- EEF1E1 (eukaryotic translation elongation factor 1 epsilon 1): involved in, IDA (occurs in mesenchymal stem cell) PMID:25465621
- HLA-G (major histocompatibility complex, class I, G): involved in, IDA PMID:23184984
- KIR2DL4 (killer cell immunoglobulin like receptor, two Ig domains and long cytoplasmic tail 4): involved in, IDA PMID:23184984
- KRAS (KRas proto-oncogene, GTPase): involved in, IEA
- MIR10A (microRNA 10a): involved in, ISS (occurs in bone marrow cell)
- MIR146A (microRNA 146a): involved in, ISS (occurs in adult endothelial progenitor cell)
- MIR20B (microRNA 20b): involved in, IMP (occurs in microvascular endothelial cell) PMID:28595801
- MIR217 (microRNA 217): involved in, IMP (occurs in blood vessel endothelial cell) PMID:19786632
- MIR22 (microRNA 22): involved in, IDA (occurs in adult endothelial progenitor cell) PMID:25323119
- MIR34A (microRNA 34a): involved in, IDA (occurs in adult endothelial progenitor cell) PMID:20424141
- MORC3 (MORC family CW-type zinc finger 3): acts upstream of or within, IDA PMID:17332504
- PAWR (pro-apoptotic WT1 regulator): involved in, IEA
- SIRT1 (sirtuin 1): involved in, IDA PMID:18687677
- TP53 (tumor protein p53): involved in, IDA PMID:29474172; ISS; IEA
- YPEL3 (yippee like 3): involved in, IDA PMID:20388804

Complexes and other annotated entities (1):
- Amyloid-beta protein 42 oligomeric complex: involved in, IDA (occurs in microglial cell) PMID:28912710
